GO term: protein serine/threonine phosphatase inhibitor activity
Species: Canis lupus familiaris
Database: Gene Ontology annotations
Description: Binds to and stops, prevents or reduces the activity of a serine/threonine protein phosphatase, an enzyme that catalyzes the reaction: protein serine/threonine phosphate + H2O = protein serine/threonine + phosphate.
Identifier: GO:0004865
Parent terms: is a protein phosphatase inhibitor activity
Aspect: molecular function
Evidence codes: IBA biological aspect of ancestor; IEA electronic annotation

Genes annotated directly (2):
- PPP1R8 (protein phosphatase 1 regulatory subunit 8): enables, IBA
- PABIR3: enables, IEA; IBA

Genes annotated directly: enables, IEA (6):
PABIR2, PPP1R11, PPP1R14B, PPP1R17, PPP4R4, TPRN

Genes annotated directly: enables, IBA; IEA (4):
- PPP1R14A (protein phosphatase 1 regulatory inhibitor subunit 14A)
- PPP1R14D (protein phosphatase 1 regulatory inhibitor subunit 14D)
- A0A8I3S1E4
- PPP1R14C (protein phosphatase 1 regulatory inhibitor subunit 14C)
